GO term: abscisic acid transport
Species: Arabidopsis thaliana
Database: Gene Ontology annotations
Description: The directed movement of abscisic acid into, out of, within or between cells by means of some external agent such as a transporter or pore.
Identifier: GO:0080168
Parent terms: is a monocarboxylic acid transport; is a organic hydroxy compound transport; is a terpenoid transport
Aspect: biological process
Evidence codes: IDA direct assay; IMP mutant phenotype

Genes annotated directly (6):
- ABCG25 (ATP-binding cassette family G25): acts upstream of or within, IDA PMID:20133881 | involved in, IDA PMID:24521878; IDA PMID:26334616
- ABCG40 (pleiotropic drug resistance 12): acts upstream of or within, IDA PMID:20133880 | involved in, IDA PMID:26334616
- ABCG31 (pleiotropic drug resistance 3): involved in, IDA PMID:26334616
- ABCG30 (pleiotropic drug resistance 2): involved in, IDA PMID:26334616
- NRT1:2 (nitrate transporter 1:2): acts upstream of or within, IDA PMID:22645333
- AT5G52050 (MATE efflux family protein): involved in, IMP PMID:24851876
